Disease: early-onset epilepsy 2
Species: Caenorhabditis elegans
Database: Alliance of Genome Resources disease annotations
Description: An epilepsy characterized by neonatal to childhood onset of generalized tonic-clonic seizures that has material basis in heterozygous mutation in the SETD1A gene on chromosome 16p11.2.
Identifier: DOID:0070471
Synonyms: early-onset epilepsy-2 with or without developmental delay; EPEDD; EPEO2; EPILEPSY, EARLY-ONSET, WITH OR WITHOUT DEVELOPMENTAL DELAY
Parent terms: is a autosomal dominant disease; is a Developmental Disabilities; is a early-onset epilepsy
Evidence codes: IEA electronic annotation

Associated genes (1):
- set-2 (Histone-lysine N-methyltransferase set-2): implicated via orthology, IEA based on SETD1A (Hsa)
